# ultrahigh

Organism: Homo sapiens
Source: Harmonizome dataset GeneRIF Biological Term Annotations
Set type: biological term
Association: gene-biological term associations from literature-supported statements describing functions of genes
Measurement: association by literature curation

Genes (7):
APOC3, ATXN1, CRP, GSTP1, MMP2, PMP2, TPMT
